GO term: dihydrolipoyllysine-residue acetyltransferase activity
Species: Caenorhabditis elegans
Database: Gene Ontology annotations
Description: Catalysis of the reaction: N(6)-[(R)-dihydrolipoyl]-L-lysyl-[protein] + acetyl-CoA = N(6)-[(R)-S(8)-acetyldihydrolipoyl]-L-lysyl-[protein] + CoA.
Identifier: GO:0004742
Synonyms: dihydrolipoamide S-acetyltransferase activity
Parent terms: is a S-acetyltransferase activity; is a catalytic activity, acting on a protein
Aspect: molecular function
Evidence codes: IBA biological aspect of ancestor; IEA electronic annotation

Genes annotated directly (2):
- dlat-2 (2-oxoacid dehydrogenase acyltransferase catalytic domain-containing protein): enables, IBA
- dlat-1 (Dihydrolipoyllysine-residue acetyltransferase component of pyruvate dehydrogenase complex, mitochondrial): enables, IEA; IBA
